Organism: Homo sapiens
Source: Harmonizome dataset GO Biological Process Annotations 2025
Set type: biological process
Association: gene-biological process associations from curated gene annotations
Measurement: association by literature curation

Genes (15):
WIPI1 PYGB WDR45B ATG2A AGL STBD1 WDR45 PYGM GAA ATG2B PYGL ATG3 RB1CC1 ATG12 WIPI2

Gene list: glycogen catabolic process
The chemical reactions and pathways resulting in the breakdown of glycogen, a polydisperse, highly branched glucan composed of chains of D-glucose residues. (Gene Ontology, GO_0005980)
Link: http://amigo.geneontology.org/amigo/term/GO:0005980
